Ornithodoros coriaceus: curated Gene Ontology annotations
Source: UniProt-GOA
Evidence codes: ISS sequence or structural similarity

extracellular region (cellular component, GO:0005576)
- B2D2C0 (Defensin): located in, ISS

defense response to Gram-negative bacterium (biological process, GO:0050829)
- B2D2C0: involved in, ISS

defense response to Gram-positive bacterium (biological process, GO:0050830)
- B2D2C0: involved in, ISS
